# Lichen Sclerosus et Atrophicus

Organism: Homo sapiens
Source: DisGeNET, all sources
Class: Disease or Syndrome

Score 0.1 to 0.3 (1):
TP53

Score below 0.1, mostly text-mined (63):
- CDKN2A (cyclin dependent kinase inhibitor 2A)
- ECM1 (extracellular matrix protein 1)
- H3P10 (H3 histone pseudogene 10)
- CAT (catalase)
- IL1B (interleukin 1 beta)
- TNF (tumor necrosis factor)
- AFM (afamin)
- AR (androgen receptor)
- CCND1 (cyclin D1)
- CALCA (calcitonin related polypeptide alpha)
- MS4A1 (membrane spanning 4-domains A1)
- CRABP2 (cellular retinoic acid binding protein 2)
- CCN2 (cellular communication network factor 2)
- DEFB4A (defensin beta 4A)
- FLG (filaggrin)
- GATA3 (GATA binding protein 3)
- CXCR3 (C-X-C motif chemokine receptor 3)
- GZMB (granzyme B)
- HLA-B (major histocompatibility complex, class I, B)
- HSPA4 (heat shock protein family A (Hsp70) member 4)
- IL1A (interleukin 1 alpha)
- IL1RN (interleukin 1 receptor antagonist)
- IL13 (interleukin 13)
- CXCL10 (C-X-C motif chemokine ligand 10)
- IRF6 (interferon regulatory factor 6)
- KRAS (KRas proto-oncogene, GTPase)
- KRT1 (keratin 1)
- KRT17 (keratin 17)
- SMAD3 (SMAD family member 3)
- MAL (mal, T cell differentiation protein (MAL blood group))
- MGMT (O-6-methylguanine-DNA methyltransferase)
- MKI67 (marker of proliferation Ki-67)
- MMP9 (matrix metallopeptidase 9)
- MT-CO1 (mitochondrially encoded cytochrome c oxidase I)
- MUC2 (mucin 2, oligomeric mucus/gel-forming)
- PCNA (proliferating cell nuclear antigen)
- SERPINA1 (serpin family A member 1)
- PTCH1 (patched 1)
- PTGS1 (prostaglandin-endoperoxide synthase 1)
- RARB (retinoic acid receptor beta)
- RBP2 (retinol binding protein 2)
- S100A7 (S100 calcium binding protein A7)
- CCL4 (C-C motif chemokine ligand 4)
- FSCN1 (fascin actin-bundling protein 1)
- SOD1 (superoxide dismutase 1)
- TRBV20OR9-2 (T cell receptor beta variable 20/OR9-2 (non-functional))
- THBS1 (thrombospondin 1)
- CRISP2 (cysteine rich secretory protein 2)
- ARHGEF1 (Rho guanine nucleotide exchange factor 1)
- CCL4L2 (C-C motif chemokine ligand 4 like 2)
- RASSF2 (Ras association domain family member 2)
- MMRN1 (multimerin 1)
- CADM1 (cell adhesion molecule 1)
- KRT20 (keratin 20)
- MIB1 (MIB E3 ubiquitin protein ligase 1)
- SPZ1 (spermatogenic leucine zipper 1)
- MIR155HG (MIR155 host gene)
- PRSS55 (serine protease 55)
- CXCL17 (C-X-C motif chemokine ligand 17)
- CCL4L1 (C-C motif chemokine ligand 4 like 1)
- MIR155 (microRNA 155)
- LINC01191 (long independently transcribed non-coding RNA 1191)
- DEFB4B (defensin beta 4B)

UMLS: C0023652
